Organism: Homo sapiens
Source: Rat Genome Database disease ontology annotations
Evidence codes: IAGP association of genotype and phenotype

Genes annotated directly (1):
- SPINK1 (serine peptidase inhibitor Kazal type 1): IAGP from ClinVar PMID:10691414

Disease: pertussis
A commensal bacterial infectious disease that results in inflammation located in respiratory tract, has material basis in Bordetella pertussis, or has material basis in Bordetella parapertussis, which produce toxins that paralyze the cilia of the respiratory epithelial cells. The infection is characterized by a prolonged, high-pitched, deeply indrawn breath (whoop).
Identifier: DOID:1116
Synonyms: pertusses; respiratory Bordetella pertussis infection; WC - whooping cough; whooping cough
Parent terms: is a commensal bacterial infectious disease; is a Bordetella Infections; is a Respiratory Tract Infections
